# phosphate ion transmembrane transport

Organism: Homo sapiens
Source: Harmonizome dataset GO Biological Process Annotations 2023
Set type: biological process
Association: gene-biological process associations from curated gene annotations
Measurement: association by literature curation

The directed movement of phosphate across a membrane by means of some agent such as a transporter or pore. (Gene Ontology, GO_0035435)

Genes (11):
- CYP27B1 (cytochrome P450 family 27 subfamily B member 1)
- SLC20A1 (solute carrier family 20 member 1)
- SLC20A2 (solute carrier family 20 member 2)
- SLC25A10 (solute carrier family 25 member 10)
- SLC25A11 (solute carrier family 25 member 11)
- SLC25A3 (solute carrier family 25 member 3)
- SLC37A1 (solute carrier family 37 member 1)
- SLC37A2 (solute carrier family 37 member 2)
- SLC37A3 (solute carrier family 37 member 3)
- SLC37A4 (solute carrier family 37 member 4)
- XPR1 (xenotropic and polytropic retrovirus receptor 1)

Link: http://amigo.geneontology.org/amigo/term/GO_0035435
